Organism: Mus musculus
Source: Gene Ontology annotations
Aspect: biological process
Evidence codes: IBA biological aspect of ancestor; IDA direct assay; IEA electronic annotation; ISO sequence orthology; ISS sequence or structural similarity

Genes annotated directly (2):
- Dpyd (dihydropyrimidine dehydrogenase): acts upstream of or within, IDA PMID:12651209 | involved in, ISO; IEA
- Dpys (dihydropyrimidinase): involved in, ISS; IBA; IEA; ISO

Shown not to apply (5):
- Crmp1 (collapsin response mediator protein 1): involved in, IBA
- Dpysl3 (dihydropyrimidinase-like 3): involved in, IBA
- Dpysl4 (dihydropyrimidinase-like 4): involved in, IBA
- Dpysl5 (dihydropyrimidinase-like 5): involved in, IBA
- Dpysl2 (dihydropyrimidinase-like 2): involved in, IBA

Further genes annotated to more specific terms (1):
- Aldh6a1 (aldehyde dehydrogenase family 6, subfamily A1)

GO term: pyrimidine nucleobase catabolic process
The chemical reactions and pathways resulting in the breakdown of pyrimidine nucleobases, 1,3-diazine, organic nitrogenous bases.
Identifier: GO:0006208
Synonyms: pyrimidine base breakdown; pyrimidine base catabolic process; pyrimidine base catabolism; pyrimidine base degradation
Parent terms: is a pyrimidine nucleobase metabolic process; is a nucleobase catabolic process; is a pyrimidine-containing compound catabolic process
Child terms with annotated genes: thymine catabolic process (3); uracil catabolic process (2)
